Organism: Xenopus laevis
Source: Xenbase phenotype annotations

Genes whose perturbation gives this phenotype (2):
- myh10.L (myosin, heavy chain 10, non-muscle L homeolog): morpholino injection PMID:34111402
- myh10.S (myosin, heavy chain 10, non-muscle S homeolog): morpholino injection PMID:34111402

Phenotype: abnormal mitotic cell
Abnormality of mitotic cell.
Identifier: XPO:0100549
Synonyms: abnormality of mitotic cell
